Mycobacterium Leucine-tRNA ligase (MycB leuS)
Therapeutic Target Database, clinical trial target

Gene: MycB leuS
Synonyms: Leucyl-tRNA synthetase; LeuRS
EC number: EC 6.1.1.4

Drugs by highest clinical status
Phase 2: GSK3036656
